microRNA set: cerebrospinal fluid circulation (GO:0090660)
Species: Homo sapiens
Database: miEAA, GO Annotations indirect mature

microRNAs (36):
hsa-miR-3150b-3p, hsa-miR-6797-5p, hsa-miR-423-5p, hsa-miR-6133, hsa-miR-320a-3p, hsa-miR-1827, hsa-miR-4510, hsa-miR-1249-5p, hsa-miR-1321, hsa-miR-3919, hsa-miR-4739, hsa-miR-4779, hsa-miR-4784, hsa-miR-5190, hsa-miR-877-3p, hsa-miR-4689, hsa-miR-6127, hsa-miR-6511a-5p, hsa-miR-6130, hsa-miR-3166, hsa-let-7b-5p, hsa-miR-4276, hsa-miR-29b-3p, hsa-miR-642a-3p, hsa-miR-6858-5p,
hsa-miR-765, hsa-miR-3612, hsa-miR-642b-3p, hsa-miR-4715-3p, hsa-miR-6129, hsa-miR-335-5p, hsa-miR-376a-3p, hsa-miR-4756-5p, hsa-miR-650, hsa-miR-5007-5p, hsa-miR-1910-3p
